Slc39a11 (solute carrier family 39 (metal ion transporter), member 11)
Mus musculus, RegNetwork

Targets (1):
mmu-miR-7a-5p
